# 3',5'-cyclic-nucleotide phosphodiesterase activity

Organism: Macaca mulatta
Source: Gene Ontology annotations
Aspect: molecular function
Evidence codes: IEA electronic annotation

Catalysis of the reaction: a nucleoside 3',5'-cyclic phosphate + H2O = a nucleoside 5'-phosphate.

Genes annotated directly: enables, IEA (26):
AGGF1 ARAP1 PDE10A PDE11A PDE1A PDE1B PDE1C PDE2A PDE2A3 PDE3A PDE3B PDE4A PDE4B PDE4C PDE4D PDE5A PDE6A PDE6B PDE6C PDE6G PDE6H PDE7A PDE7B PDE8A PDE8B
PDE9A

Identifier: GO:0004114
Synonyms: 3',5' cyclic-nucleotide phosphodiesterase activity
Parent terms: is a cyclic-nucleotide phosphodiesterase activity
Child terms with annotated genes: 3',5'-cyclic-AMP phosphodiesterase activity (24); 3',5'-cGMP-stimulated cyclic-nucleotide phosphodiesterase activity (3); 3',5'-cGMP-inhibited cyclic-nucleotide phosphodiesterase activity (1); 3',5'-cyclic-GMP phosphodiesterase activity (24)
